microRNA set: MPP2
Species: Homo sapiens
Database: miEAA, miRTarBase mature

microRNAs (65):
hsa-miR-1229-3p, hsa-miR-1246, hsa-miR-128-3p, hsa-miR-1289, hsa-miR-146a-5p, hsa-miR-146b-5p, hsa-miR-152-5p, hsa-miR-155-5p, hsa-miR-196a-5p, hsa-miR-198, hsa-miR-296-3p, hsa-miR-30a-5p, hsa-miR-3134, hsa-miR-3150b-3p, hsa-miR-342-5p, hsa-miR-4314, hsa-miR-4320, hsa-miR-4433a-3p, hsa-miR-4435, hsa-miR-4455, hsa-miR-4525, hsa-miR-455-3p, hsa-miR-4651, hsa-miR-4664-5p, hsa-miR-4716-3p,
hsa-miR-4768-3p, hsa-miR-4779, hsa-miR-4784, hsa-miR-484, hsa-miR-5010-5p, hsa-miR-506-5p, hsa-miR-520a-5p, hsa-miR-525-5p, hsa-miR-582-3p, hsa-miR-608, hsa-miR-609, hsa-miR-615-3p, hsa-miR-642a-3p, hsa-miR-642b-3p, hsa-miR-644a, hsa-miR-663b, hsa-miR-665, hsa-miR-6730-3p, hsa-miR-6737-5p, hsa-miR-6747-5p, hsa-miR-6748-5p, hsa-miR-6756-5p, hsa-miR-6766-5p, hsa-miR-6767-3p, hsa-miR-6769a-5p,
hsa-miR-6769b-5p, hsa-miR-6772-5p, hsa-miR-6776-5p, hsa-miR-6793-5p, hsa-miR-6794-5p, hsa-miR-6812-5p, hsa-miR-6819-5p, hsa-miR-6847-5p, hsa-miR-6861-5p, hsa-miR-6890-5p, hsa-miR-6891-5p, hsa-miR-7108-5p, hsa-miR-7153-5p, hsa-miR-8064, hsa-miR-8485
